Organism: Homo sapiens
Source: ChEA3, ARCHS4 co-expression library
Content: the 300 genes whose expression follows the factor's most closely across public RNA-seq samples

Co-expressed genes (300):
PRAMEF4, PRAMEF25, ZSCAN5B, PRAMEF15, PRAMEF11, TPRX1, LEUTX, KHDC1P1, PRAMEF6, MBD3L2, PRAMEF5, ZSCAN4, PRAMEF9, PRAMEF19, TPRX2, PRAMEF27, C1DP2, FOXR1, ZNF735, HNRNPCL3, C1DP4, PRAMEF22, DUXB, PRAMEF20, PRAMEF26,
PRAMEF18, DPRX, SSU72L5, SNAI1P1, MBD3L3, MBD3L5, ZNF280A, PRAMEF14, PRAMEF10, SSU72L4, ZIM3, KLF17, SSU72L2, RFPL4A, PRAMEF12, PRAMEF33, UBTFL5, HNRNPCL1, PRAMEF28P, ZNF679, PRAMEF2, PRELID3BP4, UBTFL3, ARGFX, PRR23B,
KHDC1L, PRAMEF36P, RFPL4AL1, TRIM51BP, HNRNPCL4, CCNA1, PRAMEF8, ZNF723, SSU72L6, TRIM53AP, KDM4E, HNRNPCL2, PRAMEF13, ZSCAN5C, TRIM43B, PRAMEF1, RFPL1, PRAMEF7, FAM90A28P, BECN2, TRIM43, BRDT, DPPA3, PRAMEF17, TRIM53CP,
DPPA3P2, SSU72L3, TRIM75, IL17B, TRIM51FP, TRIM49, RFPL4B, TRIM49C, CCNE1, TRIM49D2, RFPL2, FAM90A27P, TRIM49D1, UBTFL2, TRIM51, DPPA5, TRIM64FP, FRG2EP, KHDC3L, PRSS58, ATP5PBP7, TRIM60, KLF18, UBTFL7, SOX15,
TRIM51CP, PRAMEF30P, FIGLA, ATP1B3P1, GIP, ARL4D, TRIM64, ZSCAN5DP, TRIM48, PRAMEF34P, SSU72P6, TRIM43CP, NANOGNB, PKD1L3, UBTFL1, PRAMEF35P, MBD3L4, ACTL8, ZNF296, GDF9, TRIAP1P1, RPS17P11, SSU72L1, TRIM61, FRG2B,
SIAH1, PDCL3, SSX4, SSX4B, BIK, NAA11, TRIM49B, ZNF728, TRIM64DP, ALG1L15P, ZNF705D, MAJIN, MFSD2A, CFAP58, OOSP2, SNAPC2, ZP4, C1DP3, EIF4A3P1, ELOBP2, ALPG, TMEM92, SERTAD3, GATA6, MKRN4P,
LYPD4, ZP2, FRG2C, AURKC, GINS3, ZNF733P, GPATCH3, ABCC6P1, HDGFL1, TCF24, ZNF705G, DPPA2, FRAT2, YRDC, FRG2, CCNB1, KHDC1, MFAP1, OOEP, IGHEP1, IZUMO1R, BZW1P2, ZNF734P, ZNF479, PABPN1L,
SLC35E4, SSX2, ZNF534, FAM151A, H1-7, MAGEA2, SLC6A5, TOR1B, SERTAD1, TAFA3, SPMIP9, ZNF394, AMD1, SSX6P, IGHVII-44-2, TAS1R1, ZNF705A, NUFIP1, UBE2C, TFB2M, CUL2, SSX2B, MED26, NLRP13, DBR1,
RBMY1J, HYLS1, OR8G5, PADI6, CT47B1, TIMM8A, VN2R19P, MAGEA12, RPL10L, MSRA, PRSS41, ZNF705EP, KLHL11, NRBF2, YY1, FMR1NB, FBXO36P1, ZNF716, RRM2, RSPH10B, DDIAS, FAM90A13, ZNF878, MPC1L, HHLA2,
RHEBL1, EID3, YPEL2, TRIM64B, RPL39P40, FAM90A12, CENPA, PRAMEF32P, SPATA2, ZP3, FAM162B, MEIKIN, CPEB1, FBXO5, DNAJC15, TBPL1, TAF13, H1-1, HIPK4, SPMAP2, METTL21A, SAP18, ZNF597, UBTFL6, EIF1AD,
MAGEA6, USP7, FOXO1B, FTHL17, NOL9, FAM90A24, TRPC7, WDR47, RPS13, DDI2, CCDC178, CLPP, TRIM53BP, HSF2BP, PRAMEF31P, CDKN2AIP, RPP25, SPDYC, TRIM51G, LRRC38, ZIK1, STIL, MED15P1, RBM8A, ABCF2,
NLRP4, OR5A1, TEX19, TUBB8P6, ZNF676, CLP1, RFK, COX4I2, GBX2, CT47A1, EIF4A3, ZNF581, TRIM51DP, PARL, ATG14, TTC9C, PRPF38A, ZFYVE1, PRR23A, MED19, ZNF668, FBXL12, THAP11, DUSP18, RPSAP3

Transcription factor: DUXA (double homeobox A)
